microRNA set: chr5 149428918 149430733
Species: Homo sapiens
Database: miEAA, miRBase Cluster precursor

microRNAs (2):
- hsa-mir-143
- hsa-mir-145
